Organism: Homo sapiens
Source: Harmonizome dataset GeneRIF Biological Term Annotations
Set type: biological term
Association: gene-biological term associations from literature-supported statements describing functions of genes
Measurement: association by literature curation

Genes (9):
ABCC5, ABCC4, ABCB1, SLCO2B1, ABCC1, ABCB5, ABCC2, ABCC3, BIRC5

Gene set: mrp5
